Organism: Homo sapiens
Source: Harmonizome dataset GO Biological Process Annotations 2015
Set type: biological process

Genes (36):
PPARG, MFGE8, NCKAP1L, TULP1, LMAN2, CALR, SFTPD, TUB, AZU1, CD36, CAMK1D, NOD2, ABCA7, CD47, C2, DOCK2, ITGA2, SLC11A1, MBL2, GATA2, PTX3, RAB27A, BCR, IL1B, SPACA3,
C3, FCER1G, AHSG, TNF, GAS6, PYCARD, ITGAV, ABR, F2RL1, MERTK, CCL2

Set: positive regulation of phagocytosis
Any process that activates or increases the frequency, rate or extent of phagocytosis. (Gene Ontology, GO_0050766)
Link: http://amigo.geneontology.org/amigo/term/GO:0050766
